Relations of Homo sapiens MOBP in MSigDB transcription factor motif sets, through Pathway Commons

MOBP has its expression controlled by FOXO1; HNF4A; HSF1; HSF2; SRY.